# SHC1

Organism: Homo sapiens
Source: miEAA, miRTarBase mature

microRNAs (10):
- hsa-miR-124-3p
- hsa-miR-141-3p
- hsa-miR-200a-3p
- hsa-miR-200b-3p
- hsa-miR-200c-3p
- hsa-miR-27b-3p
- hsa-miR-30b-5p
- hsa-miR-365a-3p
- hsa-miR-429
- hsa-miR-5582-5p
